Set: r1 part of intermediate nucleus of the lateral lemniscus
Species: Mus musculus
Database: Enrichr library Allen Brain Atlas
Set type: genes expressed above or below the brain average in a brain structure
Resource: http://www.brain-map.org/

Up-regulated or higher (301):
Abca9, Acoxl, Acsm5, Actl9, Adam30, Adamts13, Adora3, Aebp1, Ahnak, Alx3, Angpt1, Ankk1, Antxr2, Anxa1, Anxa2, Apoh, Arhgap28, Arl14, Arl9, Asgr2, Awat2, B3gnt7, Bgn, Bmpr1a, Bpifc,
Bst1, Btbd16, Btc, Btg4, Btnl2, C11ORF63, C11ORF85, C11ORF86, C12ORF73, C15ORF40, C2, C2cd3, C2ORF49, C5ORF28, C5ORF45, C6ORF118, C7ORF62, Caps2, Cblc, Ccn1, Ccn5, Cd14, Cd163, Cd177, Cd209b,
Cd84, Cdc25a, Cdc42ep5, Cdk1, Ces4a, Cfb, Chchd1, Chrna9, Chst9, Clec12a, Cnga2, Col13a1, Col1a1, Col1a2, Col4a6, Colec12, Cp, Crispld1, Crybb1, CSHL1, Cst6, Cutc, Cxcr5, Ahrr, Cyp2e1,
Cyth4, Ddr2, Decr1, Dnase2a, Dpy19l4, Dscc1, Ednra, Efcab9, Efemp1, Egfl8, Eng, Erich6b, Etaa1, Exd1, Fancc, Fap, Fbln5, Fermt2, Fgf15, Fgr, Fitm1, Fkbp10, Foxd1, Frrs1, Gata4,
Gbp4, Gch1, Gcm1, Gfi1, Gja5, Gjd3, Gli2, Gli3, Gng5, Golph3l, Gpr119, Gstcd, Gypc, Hal, HIST2H2BF, Hmgcs2, Hormad1, Hoxc9, Hpdl, Hpf1, Hsf5, Hspb8, Icam2, Icos, Igfbp3,
Il18r1, Il1r2, Il1rl1, Il1rn, Impa2, Ino80c, Ints9, Invs, Isl2, Itgae, Itih2, Itm2a, Kcnk5, Kcnq4, Kel, Kif16b, KIF4A, Klf15, Klrg2, Lcn2, Ldlrad3, Lpo, Lrig3, Lrrc19, Lrrc69,
Lrtm1, Lsm12, Lsm2, Ly6g5c, Lypd5, Lyzl1, Marchf3, Masp2, Mbd3l1, Mcoln2, Med11, Mettl4, Mfng, Mgp, Mmp20, Mmp28, Mocos, Mrc1, Mrc2, Mrgpre, Mrm2, Mustn1, Myf6, Myh3, Myl9,
Mynn, Myo1c, Myo1f, Myom1, Nat8, Necap2, Neurl2, Nid1, Nkain4, Nlrp9b, Notch2, Nox4, Nr2e3, Nsun3, Nup42, Or13d1, Or1b1, Or2ag1, Or2t1, OR5J2, Osr1, P2rx3, Parp12, Pcdhga6, Pfn4,
Pgk2, Phpt1, Pign, Pigv, Pla2r1, Plat, Plcxd3, Plek2, Pof1b, Prdm6, Prf1, Ptger2, Pthlh, Rad1, Rad9b, Rasip1, Rfesd, Rgr, Rilp, Ripk4, Rnase13, Rnase6, Zfp36, Rpe65, Rrh,
Scn3a, Scn5a, Sdr16c5, Serpinb12, Serpinb13, Serpine1, Sgk2, Slc13a1, Slc16a12, Slc22a14, Slc22a6, Slc24a1, Slc34a3, Slc38a11, Slc43a1, Slc46a3, Slc5a11, Slc67a2, Slc6a20b, Socs4, Sox14, Sox18, Sp110, Sp6, Spdef,
Spo11, Srgap1, Srpx, Stx18, Stx19, Styk1, Sycp1, Syde1, Taar9, Tas1r3, Tespa1, Tex13a, Timp3, Tinagl1, Tram1, Tram1l1, Trappc6a, Trpc7, Tspan8, Tspo2, Ttpa, Ubl4b, Ubqlnl, UGT1A4, Unc45b,
Upp1, Ush2a, Usp18, Utp4, Vcam1, Vezf1, Vpreb3, Vsig8, Vtn, Vwde, Washc3, Wfdc2, Wnt3a, Xaf1, Xcr1, Yod1, Zbtb12, Zfp354c, Zfyve26, Zic4, Zic5, Zkscan17, Zmat1, ZNF35, ZNF454,
ZNF595

Down-regulated or lower (300):
4933427D14Rik, Abhd14a, Actr1b, Adamts15, Adamts17, Agap1, Ajap1, Amt, Ank3, Ankrd39, Ankrd46, Ankrd6, Ap1g1, Ap2a2, Ap3b2, Ar, Arhgap39, Arl6ip5, Arpc3, Aspm, Ate1, Atf4, Atg16l1, Atg9b, Atoh8,
Atp2b1, Atp6ap1, Auh, Bbs7, Bltp3a, Bltp3b, Bpifb1, Bpnt1, Brip1, Bub3, Bysl, C15ORF27, C19ORF68, C22ORF23, C8ORF46, Cbll1, Ccdc124, Ccdc86, Ccdc97, Ccnd1, Ccndbp1, Cd300lg, Cdk10, Cend1, Cert1,
Chrna2, Cish, Clint1, Clpx, Col6a6, Cops6, Copz1, Coq8b, Cpne8, Cpsf4, Cpsf6, Creb3, Crmp1, Cxcl2, Cxcl3, D5Ertd579e, Dbnl, Dctn4, Dnajc10, Dnttip2, Dpf1, Drc2, Dusp14, Dusp9, Dym,
Eif2s1, Eif4e3, Endou, Eps15, Eps8l1, Etfdh, Exoc3, Exoc7, Fabp1, Far1, Fbxo41, Flii, Flrt1, Flrt3, Foxj3, Foxl1, Frmpd4, Fry, Gabpa, Galntl6, Galr2, Gatad1, Glra2, Glt6d1, Golgb1,
Grb2, Grhl2, Grip1, Gucy1b1, Hcfc1, Hcn4, Hebp2, Hmgxb3, Hnrnpc, Hoxc6, Hprt1, Hspa2, Htt, Idh3a, Ift81, Iglon5, Il18bp, Inhba, Ip6k2, Ipo9, Itfg2, Jag2, Jpt1, Katnal2, Kdm4d,
Kif18a, Kif5c, Klhl29, Kpnb1, Ldha, Leng1, Lin28b, Lin52, Lin7c, Lmod3, Lpcat1, Lrrc7, Lrrc8d, Lsm10, Lypd4, Madd, Map2k1, Map3k12, Map3k2, Marco, Mbd3, Mcm3ap, Mea1, Meaf6, Med10,
Med18, Mest, Mettl9, Mfsd12, Mier2, Mlana, Mmp7, Mob3a, Morc3, Morn1, Mospd2, Mrpl50, Msh6, Mtch1, Nagk, Ndufa7, Ndufb10, Neu1, Ngrn, Nin, Nme2, Nop58, Nudcd1, Os9, Pak1ip1,
Phlpp2, Pik3cg, Pja1, Pja2, Plekhm1, Plxna2, Pm20d2, Polr2a, Pou5f2, Ppip5k2, Ppp1r13b, Ppp1r14c, Ppp1r2, Ppp3ca, Prkce, Prok2, Prpf18, Prpf38b, Prrc2b, Psip1, Psma1, Psma5, Psmd8, Psme3ip1, Psors1c2,
Ptbp2, Ptchd1, Ptpn5, Ptprg, Pycr2, Rab11fip4, Rab12, Rab20, Ran, Rbfox1, Rbfox2, Reep2, Reps1, Rev3l, Rfx3, Rgl1, Riox2, Rnf214, Rpl17, Rpl30, Rpl35, Rprd1a, Rps6ka2, Rtl5, Samd12,
Scap, Sdf4, Sdhb, Sec61g, Sema3c, Sez6l, Rfc1, Slc22a23, Slc24a4, Slc35f4, Smarca5, Snapc2, Snx10, Snx13, Socs5, Spcs2, Spns2, Spock3, Spred3, Srebf2, Srp14, Srsf11, Srsf2, Srxn1, Stk11,
Stk38, Stra8, Stx12, Stx1b, Syn1, Syn2, Tada2b, Tbc1d19, Tcf20, Tecpr2, Tet2, Tfam, Tfap2d, Tfrc, Thoc5, Timcc, Timm13, Timm23, Tk2, Tmed3, Tmem201, Tmem68, Tmod2, Tor2a, Tox4,
Trmt1, Trub1, Tssk4, Ttc27, Tubgcp6, Uck1, Usp22, Utp18, Vapa, Vps29, Wdr74, Xirp2, Xpr1, Zbtb7a, Zeb1, Zfp354b, Zfp503, Zfp512b, Zfp579, Zfp628, Zfr2, Zmym2, ZNF3, Zw10, Zwint
